Organism: Homo sapiens
Source: DisGeNET, all sources
Class: Neoplastic Process

Score below 0.1, mostly text-mined (27):
MYCN, ALK, CCND1, BCL2, CD44, GAPDH, TP53, ACTB, ADRB3, CD58, ERBB3, EWSR1, FGF8, LGALS3, NTRK1, PCNA, LGMN, TH, UCHL1, FUBP1, PHOX2B, PDLIM5, WASF3, UTS2, KDM1A,
UQCC2, GALP

Disease: Childhood Ganglioneuroblastoma
UMLS: C4086158
